# Knee joint valgus deformity

Organism: Homo sapiens
Source: DisGeNET, all sources
Class: Anatomical Abnormality

Score 0.1 to 0.3 (115):
ACTA1 ACAN ARSB ATP7A ATRX NKX3-2 BRAF CA2 RUNX2 SERPINH1 CBS CFL2 CLCN7 COL2A1 COL9A1 COL9A2 COL9A3 COL11A1 COMP CPT2 CTNS CYP19A1 SLC26A2 MEGF8 ELN
EVC EXT1 EXT2 FBN1 FLNA FN1 GALNS GLB1 GLI1 GTF2I GUSB HBB HSPG2 IDUA SNHG14 KIF22 KRAS LIFR LIMK1 MATN3 MMP13 NDN NEB NF1 TONSL
NOTCH2 OCRL ORC1 ENPP1 PEPD MAP2K1 MAP2K2 PTCH1 RFC2 SFRP4 SHOX SKI SNRPN TGFB1 TPM2 TRPS1 VDR CLIP2 MKRN3 GAN TNFSF11 SYNGAP1 HERC2 BAZ1B LONP1
EIF2AK3 CHST3 GTF2IRD1 MKRN3-AS1 APC2 KLHL41 TUBB3 COG5 SPART NPAP1 AUTS2 ZBTB20 TBL2 SETD2 DYNC2LI1 RAB23 MAGEL2 DYM BCOR BPNT2 IFT57 IARS2 MCTP2 LMOD3 TRPV4
IFIH1 NSD1 CTC1 RAB33B SLC10A7 GNPTG LOXL3 B3GALT6 EVC2 PWAR1 VPS13B SNORD115-1 KIF7 PWRN1 SNORD116-1

Score below 0.1, mostly text-mined (2):
GHRHR, IL2RG

UMLS: C0576093
